microRNA set: interferon-gamma-mediated signaling pathway
Species: Homo sapiens
Database: miEAA, miRPathDB GO Biological process mature

microRNAs (1):
- hsa-miR-146a-5p
